# PMC2674123__F10

Organism: Homo sapiens
Source: Harmonizome dataset PFOCR Pathway Figure Associations 2023
Set type: pathway

Signaling cascade of PI3K/AKT pathway (Pathway Figure Optical Character Recognition, )

Genes (11):
PTEN RHEB BAD MTOR TSC2 ILK GRB2 GAB1 CDC37 PDK1 GAB2

Study: PMC2674123
Link: https://pfocr.wikipathways.org/figures/PMC2674123__F10.html
